PRIMIDONE
Homo sapiens, Probes & Drugs

Targets (37):
- APEX1 (apurinic/apyrimidinic endodeoxyribonuclease 1): biochemical pActivity 4.35
- CHRNA4 (cholinergic receptor nicotinic alpha 4 subunit): antagonist
- CHRNA7 (cholinergic receptor nicotinic alpha 7 subunit): antagonist
- CYP1A2 (cytochrome P450 family 1 subfamily A member 2): biochemical pActivity 4.4
- GABRA1 (gamma-aminobutyric acid type A receptor subunit alpha1): positive allosteric modulator; drug target
- GABRA2 (gamma-aminobutyric acid type A receptor subunit alpha2): positive allosteric modulator; drug target
- GABRA3 (gamma-aminobutyric acid type A receptor subunit alpha3): positive allosteric modulator; drug target
- GABRA4 (gamma-aminobutyric acid type A receptor subunit alpha4): positive allosteric modulator; drug target
- GABRA5 (gamma-aminobutyric acid type A receptor subunit alpha5): positive allosteric modulator; drug target
- GABRA6 (gamma-aminobutyric acid type A receptor subunit alpha6): positive allosteric modulator; drug target
- GABRB1 (gamma-aminobutyric acid type A receptor subunit beta1): positive allosteric modulator; drug target
- GABRB2 (gamma-aminobutyric acid type A receptor subunit beta2): positive allosteric modulator; drug target
- GABRB3 (gamma-aminobutyric acid type A receptor subunit beta3): positive allosteric modulator; drug target
- GABRD (gamma-aminobutyric acid type A receptor subunit delta): positive allosteric modulator; drug target
- GABRE (gamma-aminobutyric acid type A receptor subunit epsilon): positive allosteric modulator; drug target
- GABRG1 (gamma-aminobutyric acid type A receptor subunit gamma1): positive allosteric modulator; drug target
- GABRG2 (gamma-aminobutyric acid type A receptor subunit gamma2): positive allosteric modulator; drug target
- GABRG3 (gamma-aminobutyric acid type A receptor subunit gamma3): positive allosteric modulator; drug target
- GABRP (gamma-aminobutyric acid type A receptor subunit pi): positive allosteric modulator; drug target
- GABRQ (gamma-aminobutyric acid type A receptor subunit theta): positive allosteric modulator; drug target
- GRIA2 (glutamate ionotropic receptor AMPA type subunit 2): antagonist
- GRIK2 (glutamate ionotropic receptor kainate type subunit 2): antagonist
- KMT2A (lysine methyltransferase 2A): biochemical pActivity 4.4
- MEN1 (menin 1): biochemical pActivity 4.4
- POLB (DNA polymerase beta): biochemical pActivity 4.05
- SCN10A (sodium voltage-gated channel alpha subunit 10): blocker; drug target
- SCN11A (sodium voltage-gated channel alpha subunit 11): blocker; drug target
- SCN1A (sodium voltage-gated channel alpha subunit 1): blocker; drug target
- SCN2A (sodium voltage-gated channel alpha subunit 2): blocker; drug target
- SCN3A (sodium voltage-gated channel alpha subunit 3): blocker; drug target
- SCN4A (sodium voltage-gated channel alpha subunit 4): blocker; drug target
- SCN5A (sodium voltage-gated channel alpha subunit 5): blocker; drug target
- SCN7A (sodium voltage-gated channel alpha subunit 7): blocker; drug target
- SCN8A (sodium voltage-gated channel alpha subunit 8): blocker; drug target
- SCN9A (sodium voltage-gated channel alpha subunit 9): blocker; drug target
- TRPM3 (transient receptor potential cation channel subfamily M member 3): blocker; biochemical pActivity 6.2
- TSHR (thyroid stimulating hormone receptor): biochemical pActivity 5.2
